Organism: Aspergillus nidulans FGSC A4
Source: Gene Ontology annotations
Aspect: biological process
Evidence codes: IBA biological aspect of ancestor

Genes annotated directly (1):
- nuf2 (kinetochore-associated Ndc80 complex subunit NUF2): involved in, IBA

Further genes annotated to more specific terms (13):
alpA, ANIA_00162, ANIA_01545, ANIA_03446, ANIA_03450, ANIA_03451, ANIA_03619, ANIA_04085, ANIA_05516, ANIA_05815, ANIA_07048, bimB, klpA

GO term: meiotic chromosome segregation
The process in which genetic material, in the form of chromosomes, is organized into specific structures and then physically separated and apportioned to two or more sets during M phase of the meiotic cell cycle.
Identifier: GO:0045132
Parent terms: is a nuclear chromosome segregation; is a meiotic cell cycle process; part of meiotic nuclear division
Child terms with annotated genes: meiotic chromosome movement towards spindle pole (2); homologous chromosome segregation (9); meiotic sister chromatid segregation (1); meiotic chromosome separation (2); meiotic metaphase chromosome alignment (2); meiotic spindle assembly (1)
